Primary biliary cholangitis ORPHA:186
Homo sapiens, Enrichr library Orphanet Augmented 2021

Set type: genes associated with a disease
Resource: http://www.orphadata.org/

Genes (108):
- IGHM (immunoglobulin heavy constant mu)
- IGHD (immunoglobulin heavy constant delta)
- CTSS (cathepsin S)
- RASSF5 (Ras association domain family member 5)
- FCMR (Fc mu receptor)
- ZBP1 (Z-DNA binding protein 1)
- ARHGAP30 (Rho GTPase activating protein 30)
- STAP1 (signal transducing adaptor family member 1)
- S1PR4 (sphingosine-1-phosphate receptor 4)
- IL21R (interleukin 21 receptor)
- PTPN7 (protein tyrosine phosphatase non-receptor type 7)
- PLEK (pleckstrin)
- VAV1 (vav guanine nucleotide exchange factor 1)
- NCF1 (neutrophil cytosolic factor 1)
- VNN2 (vanin 2)
- TLR10 (toll like receptor 10)
- C16orf54 (chromosome 16 open reading frame 54)
- ITGAL (integrin subunit alpha L)
- ISG20 (interferon stimulated exonuclease gene 20)
- ACAP1 (ArfGAP with coiled-coil, ankyrin repeat and PH domains 1)
- SNX20 (sorting nexin 20)
- TRAF3IP3 (TRAF3 interacting protein 3)
- IKZF3 (IKAROS family zinc finger 3)
- IL12RB1 (interleukin 12 receptor subunit beta 1)
- TASL (TLR adaptor interacting with endolysosomal SLC15A4)
- ITGB7 (integrin subunit beta 7)
- CD180 (CD180 molecule)
- NCF1C (neutrophil cytosolic factor 1C (pseudogene))
- RASAL3 (RAS protein activator like 3)
- PTPN22 (protein tyrosine phosphatase non-receptor type 22)
- CCDC88B (coiled-coil and HOOK domain protein 88B)
- FCRL2 (Fc receptor like 2)
- KLHL6 (kelch like family member 6)
- GMFG (glia maturation factor gamma)
- IRF4 (interferon regulatory factor 4)
- DAPP1 (dual adaptor of phosphotyrosine and 3-phosphoinositides 1)
- CXCR3 (C-X-C motif chemokine receptor 3)
- SIGLEC10 (sialic acid binding Ig like lectin 10)
- PTPN6 (protein tyrosine phosphatase non-receptor type 6)
- IL12A (interleukin 12A)
- CYTIP (cytohesin 1 interacting protein)
- CYTH4 (cytohesin 4)
- GPR132 (G protein-coupled receptor 132)
- PTAFR (platelet activating factor receptor)
- LAT2 (linker for activation of T cells family member 2)
- LY9 (lymphocyte antigen 9)
- CD52 (CD52 molecule)
- MYO1G (myosin IG)
- SLAMF7 (SLAM family member 7)
- NCF4 (neutrophil cytosolic factor 4)
- P2RY8 (P2Y receptor family member 8)
- TAGAP (T cell activation RhoGTPase activating protein)
- ARHGAP9 (Rho GTPase activating protein 9)
- LILRB1 (leukocyte immunoglobulin like receptor B1)
- SPN (sialophorin)
- PSD4 (pleckstrin and Sec7 domain containing 4)
- NFKBID (NFKB inhibitor delta)
- SELL (selectin L)
- CIITA (class II major histocompatibility complex transactivator)
- FCER2 (Fc epsilon receptor II)
- APOBEC3G (apolipoprotein B mRNA editing enzyme catalytic subunit 3G)
- CNR2 (cannabinoid receptor 2)
- NCF1B (neutrophil cytosolic factor 1B (pseudogene))
- MZB1 (marginal zone B and B1 cell specific protein)
- TMC8 (transmembrane channel like 8)
- POU2AF1 (POU class 2 homeobox associating factor 1)
- ARL11 (ARF like GTPase 11)
- SLAMF1 (signaling lymphocytic activation molecule family member 1)
- FGD2 (FYVE, RhoGEF and PH domain containing 2)
- MMEL1 (membrane metalloendopeptidase like 1)
- DOCK8 (dedicator of cytokinesis 8)
- HSH2D (hematopoietic SH2 domain containing)
- CLEC17A (C-type lectin domain containing 17A)
- BATF (basic leucine zipper ATF-like transcription factor)
- MEI1 (meiotic double-stranded break formation protein 1)
- RHOH (ras homolog family member H)
- TNPO3 (transportin 3)
- CD48 (CD48 molecule)
- SLAMF6 (SLAM family member 6)
- CORO1A (coronin 1A)
- WAS (WASP actin nucleation promoting factor)
- NCKAP1L (NCK associated protein 1 like)
- PSMB9 (proteasome 20S subunit beta 9)
- CCL5 (C-C motif chemokine ligand 5)
- GPR65 (G protein-coupled receptor 65)
- MS4A1 (membrane spanning 4-domains A1)
- SPIB (Spi-B transcription factor)
- CD79B (CD79b molecule)
- BIN2 (bridging integrator 2)
- SASH3 (SAM and SH3 domain containing 3)
- TNFSF15 (TNF superfamily member 15)
- IL2RG (interleukin 2 receptor subunit gamma)
- SP140 (SP140 nuclear body protein)
- MAP4K1 (mitogen-activated protein kinase kinase kinase kinase 1)
- CD37 (CD37 molecule)
- TLR7 (toll like receptor 7)
- LTB (lymphotoxin beta)
- CLECL1 (C-type lectin like 1)
- LY75 (lymphocyte antigen 75)
- IRF1 (interferon regulatory factor 1)
- PATL2 (PAT1 homolog 2)
- SCIMP (SLP adaptor and CSK interacting membrane protein)
- IRF5 (interferon regulatory factor 5)
- GIMAP2 (GTPase, IMAP family member 2)
- CD79A (CD79a molecule)
- P2RY10 (P2Y receptor family member 10)
- LAX1 (lymphocyte transmembrane adaptor 1)
- ZC3H12D (zinc finger CCCH-type containing 12D)
